Organism: Homo sapiens
Source: Harmonizome dataset HMDB Metabolites of Enzymes
Set type: metabolite
Association: protein-metabolite associations by manual literature curation
Measurement: association by literature curation

Genes (34):
- APOA1 (apolipoprotein A1)
- APOA4 (apolipoprotein A4)
- APOA5 (apolipoprotein A5)
- APOB (apolipoprotein B)
- APOC3 (apolipoprotein C3)
- APOE (apolipoprotein E)
- CD36 (CD36 molecule (CD36 blood group))
- CEL (carboxyl ester lipase)
- CES1 (carboxylesterase 1)
- CETP (cholesteryl ester transfer protein)
- CPT1A (carnitine palmitoyltransferase 1A)
- CPT1B (carnitine palmitoyltransferase 1B)
- CPT2 (carnitine palmitoyltransferase 2)
- DGAT1 (diacylglycerol O-acyltransferase 1)
- DGAT2 (diacylglycerol O-acyltransferase 2)
- LIPA (lipase A, lysosomal acid type)
- LIPC (lipase C, hepatic type)
- LIPE (lipase E, hormone sensitive type)
- LIPF (lipase F, gastric type)
- LIPG (lipase G, endothelial type)
- LPL (lipoprotein lipase)
- MGLL (monoglyceride lipase)
- MOGAT1 (monoacylglycerol O-acyltransferase 1)
- MOGAT2 (monoacylglycerol O-acyltransferase 2)
- MOGAT3 (monoacylglycerol O-acyltransferase 3)
- MTTP (microsomal triglyceride transfer protein)
- P4HB (prolyl 4-hydroxylase subunit beta)
- PLB1 (phospholipase B1)
- PNLIP (pancreatic lipase)
- PNLIPRP1 (pancreatic lipase related protein 1)
- PNLIPRP2 (pancreatic lipase related protein 2 (gene/pseudogene))
- PNPLA3 (patatin like domain 3, 1-acylglycerol-3-phosphate O-acyltransferase)
- PNPLA4 (patatin like domain 4, phospholipase and triacylglycerol lipase)
- SLC27A1 (solute carrier family 27 member 1)

Set: TG(16:1(9Z)/18:1(11Z)/20:4(8Z,11Z,14Z,17Z))
Link: http://www.hmdb.ca/metabolites/HMDB48628
